Organism: Homo sapiens
Source: miEAA, NPInter mature

microRNAs (34):
hsa-miR-1228-3p, hsa-miR-125a-3p, hsa-miR-1289, hsa-miR-129-2-3p, hsa-miR-129-5p, hsa-miR-140-3p, hsa-miR-142-3p, hsa-miR-145-3p, hsa-miR-187-3p, hsa-miR-1912-3p, hsa-miR-199a-5p, hsa-miR-199b-5p, hsa-miR-296-3p, hsa-miR-3120-3p, hsa-miR-3198, hsa-miR-320b, hsa-miR-320c, hsa-miR-320d, hsa-miR-330-3p, hsa-miR-339-5p, hsa-miR-378a-3p, hsa-miR-4256, hsa-miR-4284, hsa-miR-4309, hsa-miR-4329,
hsa-miR-4429, hsa-miR-516a-3p, hsa-miR-516b-3p, hsa-miR-532-3p, hsa-miR-5590-3p, hsa-miR-571, hsa-miR-588, hsa-miR-615-3p, hsa-miR-744-3p

microRNA set: RNASET2
